bladder carcinoma
Homo sapiens, Alliance of Genome Resources disease annotations

A urinary bladder cancer that has material basis in abnormally proliferating cells derives from epithelial cells.

Identifier: DOID:4007
Synonyms: carcinoma of bladder; carcinoma of urinary bladder; urinary bladder carcinoma
Parent terms: is a urinary bladder cancer; is a carcinoma
Child terms with annotated genes: bladder squamous cell carcinoma (1); bladder urothelial carcinoma (5)
Evidence codes: IDA direct assay

Associated genes (1):
- PMF1 (polyamine modulated factor 1): implicated, IDA PMID:22682992

Further genes annotated to more specific terms (6):
- FGFR3 (fibroblast growth factor receptor 3)
- SF3B1 (splicing factor 3b subunit 1)
- PTEN (phosphatase and tensin homolog)
- CA2 (carbonic anhydrase 2)
- KDM6A (lysine demethylase 6A)
- ACTL7A (actin like 7A)
